Disease: autosomal dominant limb-girdle muscular dystrophy type 2
Species: Mus musculus
Database: Alliance of Genome Resources disease annotations
Description: An autosomal dominant limb-girdle muscular dystrophy that has material basis in heterozygous mutation in the TNPO3 gene on chromosome 7q32.
Identifier: DOID:0110304
Synonyms: autosomal dominant limb-girdle muscular dystrophy type 1F; LGMD1F; muscular dystrophy limb-girdle type 1F
Parent terms: is a autosomal dominant limb-girdle muscular dystrophy
Evidence codes: IEA electronic annotation

Associated genes (1):
- Tnpo3 (transportin 3): implicated via orthology, IEA based on TNPO3 (Hsa), Tnpo-SR (Dme)
